Organism: Homo sapiens
Source: Rat Genome Database disease ontology annotations
Evidence codes: IAGP association of genotype and phenotype

Genes annotated directly (1):
- RB1 (RB transcriptional corepressor 1): IAGP from ClinVar PMID:10486322; IAGP from ClinVar PMID:10502774; IAGP from ClinVar PMID:25741868

Disease: lung oat cell carcinoma
Identifier: DOID:5411
Synonyms: poorly differentiated endocrine neoplasm
Parent terms: is a lung small cell carcinoma
